# GO0004679 amp activated protein kinase activity

Organism: Mus musculus
Source: miEAA, miRWalk GO mature

microRNAs (4):
mmu-miR-340-5p, mmu-miR-149-5p, mmu-miR-362-5p, mmu-miR-34b-5p
